Organism: Homo sapiens
Source: Human Phenotype Ontology gene annotations

Genes with this phenotype in their diseases (3):
- EXT1 (exostosin glycosyltransferase 1): Multiple osteochondromas (ORPHA:321, occasional)
- EXT2 (exostosin glycosyltransferase 2): Multiple osteochondromas (ORPHA:321, occasional)
- TBX3 (T-box transcription factor 3): ulnar-mammary syndrome (OMIM:181450)

Phenotype: Deformed radius
Identifier: HP:0003977
Parent terms: is a Abnormal morphology of the radius; is a Deformed forearm bones
